Organism: Homo sapiens
Source: miEAA, NPInter precursor

microRNAs (1):
- hsa-mir-98

microRNA set: NONHSAG028729
